# MP:0005597 decreased susceptibility to type I hypersensitivity reaction

Organism: Mus musculus
Source: Enrichr library MGI Mammalian Phenotype 2017
Set type: genes associated with a phenotype

Genes (29):
Alox5 Alox5ap Ccr2 Ccr6 Ccrl2 Cd81 Cpa3 Cysltr1 Ecm1 Lbp Fcgr2b Gab2 Gna11 Kit Lta4h Ltb4r1 Ltc4s Ms4a2 Orai1 Pla2g3 Ptgdr Ptgds Ptprc Rhoh Stim1
Stxbp2 Suv39h1 Ticam1 Vipr2
